microRNA set: rRNA metabolic process (GO:0016072)
Species: Homo sapiens
Database: miEAA, GO Annotations indirect mature

microRNAs (46):
- hsa-miR-874-3p
- hsa-miR-4796-3p
- hsa-miR-938
- hsa-miR-519d-5p
- hsa-miR-3672
- hsa-miR-6843-3p
- hsa-miR-4772-3p
- hsa-miR-129-5p
- hsa-miR-519e-5p
- hsa-miR-3157-3p
- hsa-miR-518a-5p
- hsa-miR-4527
- hsa-miR-3663-5p
- hsa-miR-4793-5p
- hsa-miR-548s
- hsa-miR-6848-3p
- hsa-miR-5007-5p
- hsa-miR-6773-3p
- hsa-miR-3926
- hsa-miR-515-5p
- hsa-miR-34c-5p
- hsa-miR-6879-3p
- hsa-miR-6501-5p
- hsa-miR-548q
- hsa-miR-5695
- hsa-miR-8063
- hsa-miR-6503-5p
- hsa-miR-520h
- hsa-miR-4312
- hsa-miR-527
- hsa-miR-30a-5p
- hsa-miR-215-3p
- hsa-miR-6864-3p
- hsa-miR-3677-5p
- hsa-miR-744-3p
- hsa-miR-4797-5p
- hsa-miR-4423-5p
- hsa-miR-1-3p
- hsa-miR-6886-3p
- hsa-miR-520g-3p
- hsa-miR-1915-5p
- hsa-miR-6741-5p
- hsa-miR-96-3p
- hsa-miR-2276-3p
- hsa-miR-6131
- hsa-miR-8055
